mucopolysaccharidosis
Homo sapiens, Harmonizome dataset GeneRIF Biological Term Annotations

A lysosomal storage disease that involves he accumulation of glycosaminoglycans in the tissues and their excretion in the urine. (Human Disease Ontology, DOID_12798)

Set type: biological term
Association: gene-biological term associations from literature-supported statements describing functions of genes
Measurement: association by literature curation

Genes (13):
EXTL2, ARSB, IDUA, SGSH, GALNS, GNS, NAGLU, ARSA, DPP4, EXTL3, GUSB, IDS, HGSNAT
